promoter-enhancer loop anchoring activity
Bos taurus, Gene Ontology annotations

Bridging together two cis-regulatory elements, colloquially referred to as promoters and/or enhancers, holding two loop anchors together to maintain a chromatin loop.

Identifier: GO:0140585
Synonyms: enhancer-promoter loop anchoring activity
Parent terms: is a chromatin loop anchoring activity
Aspect: molecular function
Evidence codes: IEA electronic annotation

Genes annotated directly (3):
- AHDC1 (AT-hook DNA binding motif containing 1): enables, IEA
- MSL2 (MSL complex subunit 2): enables, IEA
- RUVBL2 (RuvB like AAA ATPase 2): enables, IEA
